FAM53C
Homo sapiens, miEAA, miRTarBase mature

microRNAs (68):
- hsa-miR-5189-5p
- hsa-miR-3150a-3p
- hsa-miR-765
- hsa-miR-4700-5p
- hsa-miR-548o-5p
- hsa-miR-612
- hsa-miR-6860
- hsa-miR-6849-3p
- hsa-miR-653-3p
- hsa-miR-1226-3p
- hsa-miR-6852-5p
- hsa-miR-548d-5p
- hsa-miR-6769a-3p
- hsa-miR-6825-5p
- hsa-miR-6721-5p
- hsa-miR-3977
- hsa-miR-185-5p
- hsa-miR-6847-5p
- hsa-miR-3150b-3p
- hsa-miR-580-5p
- hsa-miR-1225-3p
- hsa-miR-548y
- hsa-miR-548w
- hsa-miR-548h-5p
- hsa-miR-8089
- hsa-miR-548ay-5p
- hsa-miR-5692a
- hsa-miR-548c-5p
- hsa-miR-3663-3p
- hsa-miR-4784
- hsa-miR-548bb-5p
- hsa-miR-548ak
- hsa-miR-548au-5p
- hsa-miR-548ae-5p
- hsa-miR-548i
- hsa-miR-548ab
- hsa-miR-4306
- hsa-miR-1343-5p
- hsa-miR-548am-5p
- hsa-miR-548aq-5p
- hsa-miR-548b-5p
- hsa-miR-548ar-5p
- hsa-miR-4749-3p
- hsa-miR-548as-5p
- hsa-miR-4766-5p
- hsa-miR-548a-5p
- hsa-miR-1285-3p
- hsa-miR-2467-3p
- hsa-miR-939-5p
- hsa-miR-29a-3p
- hsa-miR-4667-5p
- hsa-miR-29b-3p
- hsa-miR-3175
- hsa-miR-548ap-5p
- hsa-miR-4494
- hsa-miR-4704-3p
- hsa-miR-3187-5p
- hsa-miR-6732-3p
- hsa-miR-548ad-5p
- hsa-miR-4644
- hsa-miR-29c-3p
- hsa-miR-548j-5p
- hsa-miR-744-5p
- hsa-miR-1183
- hsa-miR-4499
- hsa-miR-222-3p
- hsa-miR-6763-5p
- hsa-miR-559
